Organism: Canis lupus familiaris
Source: Gene Ontology annotations
Aspect: biological process
Evidence codes: IBA biological aspect of ancestor; IEA electronic annotation

Genes annotated directly: involved in, IEA (10):
- COX11 (cytochrome c oxidase copper chaperone COX11)
- SLC4A11 (solute carrier family 4 member 11)
- SLC39A12 (solute carrier family 39 member 12)
- SLC39A14 (solute carrier family 39 member 14)
- LETM1 (leucine zipper and EF-hand containing transmembrane protein 1)
- SLC39A5 (solute carrier family 39 member 5)
- CLN3 (CLN3 lysosomal/endosomal transmembrane protein, battenin)
- FXN (frataxin)
- LETM2 (leucine zipper and EF-hand containing transmembrane protein 2)
- LETMD1 (LETM1 domain containing 1)

Genes annotated directly: involved in, IBA; IEA (4):
- SLC39A10 (solute carrier family 39 member 10)
- SLC39A4 (solute carrier family 39 member 4)
- SLC39A6 (solute carrier family 39 member 6)
- SLC39A8 (solute carrier family 39 member 8)

Further genes annotated to more specific terms (275):
A0A8I3MGP6, A0A8I3MUS1, A0A8I3MXD9, A0A8I3MXI0, A0A8I3NGB2, A0A8I3NL40, A0A8I3NLQ4, A0A8I3NVC2, A0A8I3NVK3, A0A8I3P3K6, A0A8I3P4S2, A0A8I3PJ77, A0A8I3S221, ABCB7, ACO1, ADCY10, AFG3L2, ANKRD9, ANXA6, ASPH, ATP12A, ATP13A1, ATP13A2, ATP13A3, ATP13A4,
ATP13A5, ATP1A1, ATP1A2, ATP1A3, ATP1B1, ATP1B2, ATP1B3, ATP2A2, ATP2B1, ATP2B2, ATP2B3, ATP2B4, ATP2C1, ATP4A, ATP4B, ATP6AP1, ATP6AP1L, ATP6AP2, ATP6V0A1, ATP6V0A2, ATP6V0A4, ATP6V0D1, ATP6V0D2, ATP6V1A, ATP6V1B1,
ATP6V1B2, ATP6V1D, ATP6V1G1, ATP6V1H, ATP7A, ATP7B, B2M, BAK1, BOLA2B, C19orf12, CA2, CA7, CACNA1A, CACNA1D, CACNB2, CALB1, CALB2, CALCA, CALCB, CASQ2, CASR, CAV1, CAV2, CAV3, CCDC22,
CCDC47, CCL3, CCL8, CCR1, CD40, CDH23, CDH5, CELSR3, CFTR, CHERP, CISD1, CLN5, CLN6, CRSP-2, CRSP-3, CRSP-4, CYBRD1, DHRS7C, DMTN, DMXL1, DMXL2, DRD3, DRD4, EDN1, EDN2,
EDN3, EDNRA, EGLN1, ERFE, F2, FATE1, FBXL5, FRRS1, FTH1, FTL, GCM2, GDF2, GLRX3, GPR39, GPR89A, GRID2IP, HAMP, HCRTR1, HCRTR2, HEPHL1, HERPUD1, HJV, HMOX1, HRC, HTR2B,
HTR2C, HVCN1, IREB2, ISCU, KCNH1, KCNJ13, KCNK16, KCNMA1, KCTD17, LACC1, LAMP1, LOC102154317, LOC119868428, LOC119877135, LOC119877428, LOC119878918, LOC484507, LOC608550, MAIP1, MCOLN1, MCU, MCUB, MCUR1, MICU1, MICU2,
MICU3, MT-III, MT1E, MT2A, MT4, MYC, NCOA4, NDFIP1, NPPC, NUBP1, PACS2, PDZD8, PKHD1, PLN, PPT1, PRKACA, PRND, PSEN1, PTH, PTH1R, RAB20, RAB39A, RAB7A, RMDN3, RYR1,
RYR2, RYR3, SCARA5, SCGN, SCNN1A, SCNN1B, SCNN1G, SELENOK, SLC11A1, SLC11A2, SLC1A1, SLC24A1, SLC24A2, SLC24A3, SLC24A4, SLC24A5, SLC25A23, SLC30A1, SLC30A10, SLC30A5, SLC30A7, SLC30A8, SLC30A9, SLC35G1, SLC39A13,
SLC39A7, SLC41A1, SLC45A2, SLC4A1, SLC4A10, SLC4A2, SLC4A3, SLC4A4, SLC4A5, SLC4A7, SLC4A8, SLC4A9, SLC7A11, SLC8A1, SLC8A3, SLC8B1, SLC9A1, SLC9A2, SLC9A3, SLC9A4, SLC9A5, SLC9A6, SLC9A7, SLC9A8, SLC9A9,
SLC9C1, SLC9C2, SMAD4, SMAD5, SMDT1, SNAPIN, SPPL2C, STC1, STC2, STIM1, STIM2, STOML2, SV2B, SYNPO, TCIRG1, TFR2, TFRC, TGM2, THADA, TM9SF4, TMC6, TMC8, TMCO1, TMEM163, TMEM165,
TMEM178A, TMEM203, TMEM64, TMEM87A, TPCN2, TRPA1, TRPC1, TRPC2, TRPC3, TRPC4, TRPC5, TRPC6, TRPC7, TRPM7, TRPV4, TSPOAP1, TUNAR, UBE3A, VAPB, VMA12, VMA21, VMA22, VPS54, WNT5A, ZNG1

GO term: intracellular monoatomic cation homeostasis
A homeostatic process involved in the maintenance of a steady state level of monoatomic cations within a cell. Monatomic cations (also called simple cations) are cations consisting of exactly one atom.
Identifier: GO:0030003
Synonyms: cellular monoatomic cation homeostasis
Parent terms: is a intracellular monoatomic ion homeostasis; is a monoatomic cation homeostasis
Child terms with annotated genes: intracellular calcium ion homeostasis (126); intracellular copper ion homeostasis (5); intracellular iron ion homeostasis (55); intracellular zinc ion homeostasis (26); intracellular sodium ion homeostasis (15); intracellular magnesium ion homeostasis (2); intracellular potassium ion homeostasis (12); intracellular manganese ion homeostasis (4); regulation of intracellular pH (62)
